Organism: Rattus norvegicus
Source: Alliance of Genome Resources disease annotations
Evidence codes: IEA electronic annotation

Associated genes (3):
- LOC120101650 (40S ribosomal protein S14-like): implicated via orthology, IEA based on rps14 (Dre)
- Klf1 (KLF transcription factor 1): marker via orthology, IEA based on KLF1 (Hsa)
- Rps14 (ribosomal protein S14): implicated via orthology, IEA based on RPS14 (Hsa), rps14 (Dre)

Disease: chromosome 5q deletion syndrome
A chromosomal deletion syndrome characterized by severe macrocytic anemia erythroid hypoplasia in the bone marrow, hypolobated micromegakaryocytes and that has material basis in somatic deletion of 1 allele of the RPS14, MIR145, MIR146A and/or DDX41 genes on chromosome 5q.
Identifier: DOID:0090016
Synonyms: 5q deletion syndrome; 5q- syndrome; 5q- syndrome, refractory macrocytic anemia due to 5q deletion; MYELODYSPLASTIC SYNDROME ASSOCIATED WITH ISOLATED DEL(5Q); myelodysplastic syndrome associated with isolated del(5q) chromosome abnormality
Parent terms: is a chromosomal deletion syndrome; is a macrocytic anemia
